heat generation
Mus musculus, miEAA, miRPathDB GO Biological process mature

microRNAs (5):
- mmu-miR-151-3p
- mmu-miR-1a-3p
- mmu-miR-206-3p
- mmu-miR-378b
- mmu-miR-463-3p
